Monilethrix
Homo sapiens, DisGeNET, curated associations

UMLS: C0546966
Class: Congenital Abnormality

Associated genes (4):
- KRT81 (keratin 81): score 0.72; CTD, ORPHANET, UNIPROT; 3 papers
- KRT83 (keratin 83): score 0.72; CTD, ORPHANET, UNIPROT; 2 papers
- KRT86 (keratin 86): score 0.65; CTD, ORPHANET, UNIPROT; 7 papers
- DSG4 (desmoglein 4): score 0.35; ORPHANET; 2 papers
